Set: Organelle Organization (GO:0006996)
Species: Homo sapiens
Database: Enrichr library GO Biological Process 2026
Set type: genes annotated to a Gene Ontology biological process
Resource: http://www.geneontology.org/

Genes (442):
ABCA3, ABCD1, ABCD2, ABCD3, ABCD4, ABI2, ACBD3, ACTB, ADCK1, AFG1L, AGTPBP1, AJUBA, ANK1, APOE, ARAP3, ARFGEF1, ARHGAP10, ARHGAP21, ARHGAP4, ARHGEF7, ARL1, ARMC2, ATAD3A, ATAD3B, ATAD3C,
ATL1, ATL2, ATL3, ATP7A, ATP8B1, ATP8B2, ATP8B3, ATP8B4, ATXN7, AUP1, BAG5, BANF1, BANF2, BCS1L, BIN1, BLZF1, BNIP1, BRWD1, BRWD3, BSCL2, CATIP, CAV1, CAV2, CCDC32, CCDC39,
CCDC40, CCL11, CCL13, CCL2, CCL24, CCL3, CCL7, CDC42, CDC42BPB, CDCA8, CECR2, CENPT, CENPW, CEP55, CEP78, CEP89, CFAP126, CFAP410, CFAP61, CHCHD10, CHCHD2, CHMP1A, CHMP1B, CHMP2A, CHMP2B,
CHMP3, CHMP4A, CHMP4B, CHMP4C, CHMP5, CHMP6, CHMP7, CIDEC, CIP2A, CLASP1, CLASP2, CLUH, CNKSR2, CNN2, CNTNAP1, COG1, COG2, COG3, COG4, COG5, COG6, COG7, COG8, CSNK1A1, CSNK1D,
CSPG5, CUL7, CXADR, CYP26C1, DES, DIAPH1, DIAPH3, DMTN, DNAJA3, DNM1L, DOP1B, DPYSL2, DRC4, DRC9, DST, DYM, DYNC2H1, DYRK3, EIF2AK3, EPS15, FAF2, FAM161A, FAM161B, FAM174B, FANCG,
FBXW8, FGD1, FGD2, FGD3, FGD4, FGD5, FGD6, FIS1, FITM1, FITM2, FNBP1L, GABPB1, GAK, GARIN4, GBA1, GBF1, GEM, GOLGA2, GOLGA5, GOLGA6A, GOLGA6B, GOLGA6C, GOLGA6D, GOLGA8A, GOLGA8B,
GOLGA8G, GOLGA8H, GOLGA8J, GOLGA8K, GOLGA8M, GOLGA8N, GOLGA8O, GOLGA8Q, GOLGA8R, GOLGA8S, GOLGA8T, GOLGB1, GOLPH3, GOLPH3L, GORASP1, GORASP2, GSK3B, HACE1, HAT1, HAX1, HILPDA, HSD17B10, HSD17B13, HTRA2, HTT,
HUWE1, IRAG2, JAGN1, KAT6A, KIF25, KIF3A, KIF4A, KIF5C, KIF9, KIFAP3, KISS1, KLHL20, KRT13, KRT16, KRT25, KRT4, KRT76, LDAH, LETM1, LETM2, LETMD1, LIG3, LIG4, LIMD1, LMAN1,
LNPK, LONP1, LONP2, LRRK2, LYSMD3, MAPK15, MAPKAP1, MARK1, MARK4, MAST1, MAST2, MAST3, MAST4, MCOLN1, MDK, MFF, MIA3, MICAL1, MICAL2, MICAL3, MIEF2, MLST8, MNS1, MREG, MSTO1,
MTFR1, MTFR2, MTM1, MTMR4, MTOR, MYC, MYH14, MYO18A, NAA25, NCKIPSD, NDP, NEDD9, NHERF1, NIPSNAP2, NOA1, NOS3, NPLOC4, NSFL1C, NUBPL, NUMA1, OBSL1, ODF2, OPA1, OPTN, PACSIN1,
PACSIN2, PACSIN3, PAK4, PAK5, PAK6, PALLD, PARK7, PARP1, PCLO, PDCD6IP, PEX1, PEX10, PEX11A, PEX11B, PEX12, PEX14, PEX16, PEX19, PEX2, PEX3, PEX6, PEX7, PHB1, PHB2, PHIP,
PI4K2A, PI4K2B, PID1, PIKFYVE, PINK1, PITPNB, PKD1, PKD2, PLAAT1, PLAAT3, PLD2, PLD6, PLEKHF1, PLEKHM2, PLIN5, PNPLA3, PNPT1, PPARGC1A, PPIA, PPID, PRDX3, PRKCI, PRKD1, PRKN, PRM1,
PRM2, PRR5, PTCD2, PYROXD2, RAB14, RAB18, RAB1A, RAB1B, RAB29, RAB2A, RAB2B, RAB30, RAB31, RAB32, RAB34, RAB38, RAB3GAP1, RAB43, RAB6B, RAB7A, RAB8A, RANBP10, RANBP9, RB1, REEP5,
REEP6, RHOT1, RHOT2, RICTOR, RNF112, ROPN1, ROPN1B, RTN4, SAR1A, SAR1B, SEC16A, SEC16B, SEC23IP, SEC31A, SEC31B, SEC61A1, SEMA6A, SEPTIN2, SEPTIN3, SEPTIN6, SEPTIN7, SEPTIN9, SH3BGRL3, SH3D19, SIPA1,
SIPA1L3, SIRT4, SIRT5, SLC25A33, SMPD4, SNUPN, SNX10, SNX11, SORBS1, SORBS2, SORBS3, SORT1, SPTBN5, SPTSSB, STOML2, STRIP1, STRIP2, STX17, STX4, STX7, SUPV3L1, SURF4, SYNE1, SYNE3, SYT1,
TANGO2, TBC1D20, TDRD1, TDRD5, TDRD6, TDRD7, TDRKH, TEDC1, TEDC2, TERT, THY1, TJAP1, TMCC1, TMED1, TMED10, TMED2, TMED3, TMED4, TMED6, TMED7, TMED9, TMEM11, TMEM135, TNIK, TOPBP1,
TOR1AIP2, TOR1B, TPM1, TRAPPC11, TRAPPC12, TRAPPC8, TRIP11, TSGA10IP, TSPO2, TTC17, TTC29, TUBD1, TUBE1, UBXN2A, UBXN2B, USP6NL, VAPA, VAPB, VMP1, VPS11, VPS13A, VPS13B, VPS13C, VPS13D, VPS18,
VPS4A, VPS4B, VPS51, WASF1, WASL, WDPCP, WDR73, WDR81, WTIP, YME1L1, YTHDF1, YTHDF2, YTHDF3, ZFP69B, ZFYVE16, ZNF501, ZW10
